# fructose-6-phosphate binding

Organism: Saccharomyces cerevisiae S288C
Source: Gene Ontology annotations
Aspect: molecular function
Evidence codes: IBA biological aspect of ancestor; IPI physical interaction

Binding to fructose 6-phosphate.

Genes annotated directly (2):
- PFK1 (6-phosphofructokinase subunit alpha): enables, IBA
- PFK2 (6-phosphofructokinase subunit beta): enables, IBA

Complexes and other annotated entities (1):
- 6-phosphofructokinase complex: enables, IPI PMID:21241708

Identifier: GO:0070095
Synonyms: fructose 6-phosphate binding
Parent terms: is a anion binding; is a carbohydrate derivative binding
